Organism: Homo sapiens
Source: Enrichr library DisGeNET
Set type: genes associated with a disease
Resource: https://www.disgenet.org

Genes (9):
BCL2, BIRC5, EWSR1, MIR505, PAWR, RASD1, RASL10A, RPS15, SOCS1

Gene set: Neuroepithelial, Perineurial, and Schwann Cell Neoplasm
